mitochondrial encephalomyopathy
Homo sapiens, GenCC gene-disease validity submissions

Identifier: MONDO:0004675

Genes (3):
- LONP1 (lon peptidase 1, mitochondrial): limited (autosomal dominant, Ambry Genetics)
- MRPS25 (mitochondrial ribosomal protein S25): limited (autosomal recessive, Franklin by Genoox) PMID:31039582; limited (autosomal recessive, PanelApp Australia) PMID:31039582
- SLIRP (SRA stem-loop interacting RNA binding protein): limited (autosomal recessive, G2P) PMID:34426662
